Organism: Homo sapiens
Source: Harmonizome dataset GO Biological Process Annotations
Set type: biological process
Association: gene-biological process associations from curated gene annotations
Measurement: association by literature curation

Genes (11):
ACVR2B, CTNNB1, EPB41L5, FOXF1, FOXP4, GATA4, NCKAP1, SHH, SMAD2, SMAD3, SOX17

Gene list: embryonic foregut morphogenesis
The process in which the anatomical structures of the foregut are generated and organized, during the embryonic phase. (Gene Ontology, GO_0048617)
Link: http://amigo.geneontology.org/amigo/term/GO:0048617
